malignant mesothelioma
Xenopus laevis, Alliance of Genome Resources disease annotations

A cell type cancer that has material basis in mesothelial tissue that develops from the thin layer of tissue that covers many of the internal organs. Exposure to airborne asbestos particles increases one's risk of developing malignant mesothelioma.

Identifier: DOID:1790
Synonyms: advanced malignant mesothelioma; asbestos-related malignant mesothelioma; diffuse malignant mesothelioma; malignant tumor of mesothelium; MESOM; somatic mesothelioma
Parent terms: is a squamous cell carcinoma; is a Mesothelioma; is a Lung Neoplasms
Child terms with annotated genes: peritoneal mesothelioma (2); malignant pleural mesothelioma (21)
Evidence codes: IEA electronic annotation

Associated genes (16):
- acvr1b.L (activin A receptor type 1B L homeolog): implicated via orthology, IEA based on ACVR1B (Hsa)
- acvr1b.S (activin A receptor type 1B S homeolog): implicated via orthology, IEA based on ACVR1B (Hsa)
- ada.2.S (adenosine deaminase, gene 2 S homeolog): marker via orthology, IEA based on ADA (Hsa)
- ada.L (adenosine deaminase L homeolog): marker via orthology, IEA based on ADA (Hsa)
- ada.S (adenosine deaminase S homeolog): marker via orthology, IEA based on ADA (Hsa)
- bcl10.L (BCL10, immune signaling adaptor L homeolog): implicated via orthology, IEA based on BCL10 (Hsa)
- bcl10.S (BCL10, immune signaling adaptor S homeolog): implicated via orthology, IEA based on BCL10 (Hsa)
- gstm1.S (glutathione S-transferase mu 1 S homeolog): implicated via orthology, IEA based on GSTM1 (Hsa)
- htra1.L (htra serine peptidase 1 L homeolog): marker via orthology, IEA based on HTRA1 (Hsa)
- htra1.S (htra serine peptidase 1 S homeolog): marker via orthology, IEA based on HTRA1 (Hsa)
- setd2.L (SET domain containing 2 L homeolog): implicated via orthology, IEA based on SETD2 (Hsa)
- setd2.S (SET domain containing 2 S homeolog): implicated via orthology, IEA based on SETD2 (Hsa)
- wt1.L (WT1 transcription factor L homeolog): implicated via orthology, IEA based on WT1 (Hsa)
- wt1.S (WT1 transcription factor S homeolog): implicated via orthology, IEA based on WT1 (Hsa)
- xrcc1.L (X-ray repair complementing defective repair in Chinese hamster cells 1 L homeolog): implicated via orthology, IEA based on XRCC1 (Hsa)
- xrcc1.S (X-ray repair complementing defective repair in Chinese hamster cells 1 S homeolog): implicated via orthology, IEA based on XRCC1 (Hsa)

Further genes annotated to more specific terms (21):
- bap1.L (BRCA1 associated deubiquitinase 1 L homeolog)
- bap1.S (BRCA1 associated deubiquitinase 1 S homeolog)
- chrna7.L (cholinergic receptor, nicotinic alpha 7 L homeolog)
- chrna7.S (cholinergic receptor, nicotinic alpha 7 S homeolog)
- emx2.L (empty spiracles homeobox 2 L homeolog)
- emx2.S (empty spiracles homeobox 2 S homeolog)
- ezh2.L (enhancer of zeste 2 polycomb repressive complex 2 subunit L homeolog)
- ezh2.S (enhancer of zeste 2 polycomb repressive complex 2 subunit S homeolog)
- kdm6a.L (lysine demethylase 6A L homeolog)
- kdm6a.S (lysine demethylase 6A S homeolog)
- mlh1.S (mutL homolog 1 S homeolog)
- ncoa2.L (nuclear receptor coactivator 2 L homeolog)
- ncoa2.S (nuclear receptor coactivator 2 S homeolog)
- nf2.L (NF2, moesin-ezrin-radixin like (MERLIN) tumor suppressor L homeolog)
- nf2.S (NF2, moesin-ezrin-radixin like (MERLIN) tumor suppressor S homeolog)
- slc7a5.L (solute carrier family 7 member 5 L homeolog)
- slc7a5.S (solute carrier family 7 member 5 S homeolog)
- smo.L (smoothened, frizzled class receptor L homeolog)
- smo.S (smoothened, frizzled class receptor S homeolog)
- traf7.L (TNF receptor associated factor 7 L homeolog)
- traf7.S (TNF receptor associated factor 7 S homeolog)
